Disease: hereditary spastic paraplegia 6
Species: Drosophila melanogaster
Database: Alliance of Genome Resources disease annotations
Description: A hereditary spastic paraplegia that is usually characterized by rapidly progressive and severe spastic paraplegia and has material basis in mutation in the NIPA1 gene on chromosome 15q11.2.
Identifier: DOID:0110811
Synonyms: autosomal dominant familial spastic paraplegia type 3; autosomal dominant spastic paraplegia 6; autosomal dominant spastic paraplegia type 6; familial spastic paraplegia, autosomal dominant 3; FSP3; NIPA1-related condition
Parent terms: is a autosomal dominant disease; is a hereditary spastic paraplegia
Evidence codes: IEA electronic annotation

Associated genes (1):
- spict (spichthyin): implicated via orthology, IEA based on NIPA1 (Hsa)
